Noonan syndrome 5
Homo sapiens, Rat Genome Database disease ontology annotations

A Noonan syndrome that has material basis in mutation in the RAF1 gene.

Identifier: DOID:0060583
Synonyms: NS5
Parent terms: is a autosomal dominant disease; is a Noonan syndrome
Evidence codes: EXP inferred from experiment; IAGP association of genotype and phenotype; ISS sequence or structural similarity

Genes annotated directly (1):
- RAF1 (Raf-1 proto-oncogene, serine/threonine kinase): EXP from CTD; IAGP from ClinVar; IAGP from OMIM; 12 more
